Transcription factor: CEBPG (CCAAT enhancer binding protein gamma)
Species: Homo sapiens
Database: ChEA3 tissue library, endocrine glands
Content: genes co-expressed with the factor in samples of this tissue

Co-expressed genes (300):
NARS1, TRAM1, XPOT, PIGK, MARS1, VDAC1, EXD2, ADAM9, SRP54, TRIB3, LANCL1, TMEM183A, RFXAP, AAGAB, ATAD1, YKT6, SLC38A1, GARS1, UBE2D1, RAB10, EIF4H, NCBP2, COPB1, MID1IP1, PIGN,
EPRS1, FAM199X, CUL2, MKRN2, UBE2E1, YWHAQ, UBQLN4, STT3B, ZBTB12, PPP2R5D, MTHFD2, SMAP1, RHOQ, GPR180, DESI2, CTDP1, SLC39A6, G3BP1, PCDHB12, SLAIN2, SMIM13, SND1, PLEKHA8, AGPS, TSLIG3A,
ASIC1, RAB3GAP1, SH3GLB1, HABP4, CANT1, RNF14, DHX16, SLC71A2, PCK2, CBS, TMX2P1, NONO, BMI1, VARS1, HDGF, SEC24C, PRPS1, TMTC4, ZFP91, LYSMD3, MYO1B, COPA, PYGL, SNX12, FAR1,
RP11-321N4.5, AZIN1, MCMBP, VPS35, KDELR2, VAMP7, UBE2J1, TMEM65, PLPPR3, IARS2, UCK2, SARS1, DLG1, ACTR2, ARF6, EIF3D, ARL6, ACTR8, AK5, NAA20, MAK16, BICD2, CBX8, NEK3, NSMAF,
GORAB, PSMD3, TOMM40L, G3BP2, TPM4, RP11-73M18.2, FLII, STK39, SLC39A1, ESYT1, SMPD2, NDC1, PRRC1, APPL1, POGK, ABLIM3, MPZL1, SH3KBP1, PGK1, CFAP58, ROR1, LSM14B, OXSR1, SMC3, TMX3,
SERBP1, CNIH1, ZMPSTE24, RBFOX2, AARS1, SLC25A46, PICALM, SLC39A9, COPB2, AIDA, UBE3C, ASNS, KPNA3, MYO1E, ITGB5, PDGFC, STT3A, SLC7A11, MICALL1, EIF3A, ZNF598, STAC, PRORP, MMGT1, SELENOI,
RTN4, AATF, NOP9, PABPC4L, POLR2B, GPR160, NUP205, CDK16, DNAJC11, NRAS, KIF5B, SESN2, COPG1, GALNT3, BBS7, PDCD6IP, SDAD1, SLC1A5, CAPNS1, ERGIC2, FAM120A, IARS1, FZD2, SHMT2, SEL1L,
KDELR3, MMP14, MAPKAP1, C1GALT1, TSEN15, NIPA1, FZD6, SBDS, EID2, NBN, CD2AP, CAPG, RELB, RP11-12A20.4, AP3M2, LRRC59, TAGLN2, TRIM47, TIPRL, ZNF768, ALDH18A1, SEC61A1, WDFY1, GOLPH3, CSNK2A1,
TAF5L, SLC15A4, ERICH2, RAB6A, KTN1, ASPHD2, TMED2, RP11-111K18.1, HMGB3, MAP4, AK4, GPD2, UBE2Z, RP11-187C18.3, RAB35, KAZALD1, ENAH, MAP3K7, NNMT, LRRC20, CHAC1, TMEM185B, AFG3L2, ALKBH5, MYO1C,
TCEA1, PPP2CA, SMIM15, U2AF2, ARMC1, POLR2M, LEPROT, RNF13, UBA2, SPCS3, ATP11B, CENPB, ACTN1, SCARB2, OCRL, SACS, FTSJ3, NAGA, CYFIP1, CTSL, SF3A3, DERL1, TRAF3, RBBP8, CUL4B,
EXOC5, PTPN11, RAD23B, CLIC4, SNPH, LAMA3, BPNT2, AP2B1, ALCAM, HK1, PPIC, BBS10, HDLBP, ANXA7, USP44, RAP2A, SEPTIN2, TOMM20, WDR35, ACTR1A, PRKCE, CLINT1, LMAN1, TPM3, C1orf74,
PYCR1, ABRAXAS2, ENO1, PTBP3, NELFB, LMO4, COG6, CORO1C, JPT2, SPIRE1, EDEM3, PKN1, LPCAT1, PLXNA1, PAWR, FCF1P2, SLC35B2, NPC1, XRCC6, SLC9A6, GZF1, OSGIN2, GSDME, PHF23, MYOF
